# Ureteral Calculi

Organism: Homo sapiens
Source: DisGeNET, all sources
Class: Disease or Syndrome

Score 0.3 or more (4):
- CAT (catalase)
- GSR (glutathione-disulfide reductase)
- GSTP1 (glutathione S-transferase pi 1)
- SOD1 (superoxide dismutase 1)

Score below 0.1, mostly text-mined (2):
LCN2 NOS3

UMLS: C1456865
